Organism: Drosophila melanogaster
Source: Gene Ontology annotations
Aspect: molecular function
Evidence codes: IBA biological aspect of ancestor; IDA direct assay; IEA electronic annotation; IMP mutant phenotype; IPI physical interaction; ISS sequence or structural similarity; NAS non-traceable author statement; TAS traceable author statement

Genes annotated directly (18):
- Hr96 (Hormone receptor-like in 96): enables, NAS PMID:11532213; IBA
- Hr38 (Hormone receptor-like in 38): enables, NAS PMID:11532213
- ERR: enables, NAS PMID:11532213; IBA
- ftz-f1 (ftz transcription factor 1): enables, NAS PMID:11532213; IEA
- dsf (dissatisfaction): enables, TAS PMID:11092827; NAS PMID:11532213; IBA
- Hr39 (Hormone receptor-like in 39): enables, IDA PMID:8164672; IEA
- usp (ultraspiracle): contributes to, IPI with EcR (has input ecdysteroid) PMID:8524239 | enables, NAS PMID:11532213; IDA (has input ecdysteroid) PMID:1280827; IBA
- Hr78 (Hormone-receptor-like in 78): enables, IDA PMID:9604930; IBA
- Eip75B (Ecdysone-induced protein 75B): enables, NAS PMID:11532213; IEA; IBA
- Hr3: enables, NAS PMID:11532213; IDA PMID:9413997; IEA; IBA
- Hr83: enables, NAS PMID:11532213; IBA
- gce (germ cell-expressed bHLH-PAS): enables, IMP (has input juvenile hormone) PMID:26161662
- svp (seven up): enables, NAS PMID:11532213; IBA
- Met (Methoprene-tolerant): enables, IDA (has input juvenile hormone) PMID:15720391; IMP (has input juvenile hormone) PMID:26161662
- tll (tailless): enables, NAS PMID:11532213; IBA
- Hnf4: enables, NAS PMID:11532213; IBA
- Hr4: enables, NAS PMID:11532213; IMP PMID:15935763; IBA
- EcR: contributes to, IPI with usp (has input ecdysteroid) PMID:8524239 | enables, NAS PMID:11532213; IDA (has input ecdysteroid) PMID:1913820; IDA (has input ecdysteroid) PMID:8324824; IEA; 2 more

Genes annotated directly: enables, IBA (5):
- eg (eagle)
- Hr51
- kni (knirps)
- knrl (knirps-like)
- ss (spineless)

GO term: nuclear receptor activity
A DNA-binding transcription factor activity regulated by binding to a ligand that modulates the transcription of specific gene sets transcribed by RNA polymerase II. Nuclear receptor ligands are usually lipid-based (such as a steroid hormone) and the binding of the ligand to its receptor often occurs in the cytosol, which leads to its translocation to the nucleus.
Identifier: GO:0004879
Synonyms: ligand-activated sequence-specific DNA binding RNA polymerase II transcription factor activity; RNA polymerase II transcription factor activity, ligand-activated sequence-specific DNA binding
Parent terms: is a DNA-binding transcription factor activity, RNA polymerase II-specific; is a signaling receptor activity; is a ligand-modulated transcription factor activity
Child terms with annotated genes: nuclear steroid receptor activity (4)
